Cataract (part 1 of 2)
Homo sapiens, Human Phenotype Ontology gene annotations

A cataract is an opacity or clouding that develops in the crystalline lens of the eye or in its capsule.

Identifier: HP:0000518
Synonyms: Cataracts; Clouding of the lens of the eye; Cloudy lens; Lens opacities; Lens opacity
Parent terms: is a Abnormal lens morphology
Child terms with annotated genes: Developmental cataract (159); Subcapsular cataract (139); Juvenile cataract (11); Presenile cataracts (4); Progressive cataract (2); Polar cataract (19); Zonular cataract (52); Membranous cataract (2); Capsular cataract (2)

Genes with this phenotype in their diseases (653):
- B4GAT1: Walker-Warburg syndrome (ORPHA:899, occasional)
- YWHAZ: Popov-Chang syndrome (OMIM:618428, 1/1)
- KDSR: Erythrokeratodermia variabilis (ORPHA:317, frequent)
- ARSL: Brachytelephalangic chondrodysplasia punctata (ORPHA:79345, very rare); X-linked chondrodysplasia punctata 1 (OMIM:302950)
- VPS37D: Williams syndrome (ORPHA:904, occasional)
- DNM1L: Autosomal dominant optic atrophy, classic form (ORPHA:98673, very rare)
- ARCN1: short stature, rhizomelic, with microcephaly, micrognathia, and developmental delay (OMIM:617164, 1/4)
- CSPP1: Meckel syndrome (ORPHA:564, frequent)
- SMC3: Cornelia de Lange syndrome (ORPHA:199, occasional)
- C4A: Behçet disease (ORPHA:117, occasional)
- SLX4: Fanconi anemia (ORPHA:84, occasional)
- MAU2 (MAU2 sister chromatid cohesion factor): Cornelia de Lange syndrome (ORPHA:199, occasional)
- COMT: 22q11.2 deletion syndrome (ORPHA:567, occasional)
- BDNF: WAGR syndrome (ORPHA:893, frequent)
- FH: Hereditary leiomyomatosis and renal cell cancer (ORPHA:523, occasional)
- ANKRD55 (ankyrin repeat domain 55): Oligoarticular juvenile idiopathic arthritis (ORPHA:85410, very rare)
- CEP57: Mosaic variegated aneuploidy syndrome (ORPHA:1052, very frequent)
- TKFC: Congenital cataract-hypertrophic cardiomyopathy-mitochondrial myopathy syndrome (ORPHA:1369, very frequent); triokinase and FMN cyclase deficiency syndrome (OMIM:618805, 3/4)
- TMEM216 (transmembrane protein 216): Meckel syndrome (ORPHA:564, frequent)
- POLG2: Autosomal dominant progressive external ophthalmoplegia (ORPHA:254892, occasional)
- LOXL1: exfoliation syndrome (OMIM:177650)
- TUBB2B: Dysequilibrium syndrome (ORPHA:1766, occasional); Congenital fibrosis of extraocular muscles (ORPHA:45358, occasional)
- FOSL2: aplasia cutis-enamel dysplasia syndrome (OMIM:620789, 5/10)
- MINPP1: pontocerebellar hypoplasia, type 16 (OMIM:619527, 4/8)
- COL11A1 (collagen type XI alpha 1 chain): Stickler syndrome type 2 (ORPHA:90654, very frequent); Stickler syndrome type 2 (OMIM:604841); Marshall syndrome (ORPHA:560, very frequent); 1 more
- RAD21: Cornelia de Lange syndrome (ORPHA:199, occasional)
- RHOA: ectodermal dysplasia with facial dysmorphism and acral, ocular, and brain anomalies (OMIM:618727, 2/7)
- SHROOM4 (shroom family member 4): X-linked intellectual disability, Stocco Dos Santos type (ORPHA:85288, occasional)
- RXYLT1: Walker-Warburg syndrome (ORPHA:899, occasional)
- TBX1: 22q11.2 deletion syndrome (ORPHA:567, occasional)
- FAR1: fatty acyl-CoA reductase 1 deficiency (OMIM:616154, 2/3); spastic paraparesis-cataracts-speech delay syndrome (OMIM:619338, 12/12)
- PPIB: Autosomal dominant optic atrophy, classic form (ORPHA:98673, very rare)
- CPAMD8: anterior segment dysgenesis 8 (OMIM:617319, 4/4)
- NAA10: Microphthalmia, Lenz type (ORPHA:568, occasional)
- NAGA: Alpha-N-acetylgalactosaminidase deficiency type 3 (ORPHA:79281, very frequent)
- AFF4: cognitive impairment - coarse facies - heart defects - obesity - pulmonary involvement - short stature - skeletal dysplasia syndrome (OMIM:616368, 1/3); Cognitive impairment-coarse facies-heart defects-obesity-pulmonary involvement-short stature-skeletal dysplasia syndrome (ORPHA:444077, occasional)
- ATP5MK: Isolated ATP synthase deficiency (ORPHA:254913, occasional)
- NF2: Full schwannomatosis (ORPHA:93921, occasional); NF2-related schwannomatosis (OMIM:101000, 81/148)
- TUBB3: Congenital fibrosis of extraocular muscles (ORPHA:45358, occasional)
- MAD2L2: Fanconi anemia (ORPHA:84, occasional)
- ABCD1: CADDS (ORPHA:369942, occasional)
- HDAC8: Wilson-Turner syndrome (ORPHA:3459); Cornelia de Lange syndrome (ORPHA:199, occasional)
- NR6A1: oculovertebral syndrome (OMIM:621277, 1/1)
- ALX3: frontorhiny (OMIM:136760); Frontorhiny (ORPHA:391474, frequent)
- TUBGCP6: microcephaly and chorioretinopathy 1 (OMIM:251270)
- WDR73: Galloway-Mowat syndrome 1 (OMIM:251300)
- PDPN: 1p36 deletion syndrome (ORPHA:1606, occasional)
- ASPH: facial dysmorphism-lens dislocation-anterior segment abnormalities-spontaneous filtering blebs syndrome (OMIM:601552, 10/12)
- RPS6KA3: Coffin-Lowry syndrome (ORPHA:192, occasional)
- TBL2: Williams syndrome (ORPHA:904, occasional)
- CRYBB1: Cataract-microcornea syndrome (ORPHA:1377, very frequent)
- EP300: Rubinstein-Taybi syndrome due to EP300 haploinsufficiency (ORPHA:353284, very rare); Rubinstein-Taybi syndrome due to CREBBP mutations (OMIM:180849)
- EOGT: Adams-Oliver syndrome (ORPHA:974, frequent)
- WRAP53: Dyskeratosis congenita (ORPHA:1775, occasional)
- NPHP3 (nephrocystin 3): Senior-Loken syndrome (ORPHA:3156, occasional)
- METTL27: Williams syndrome (ORPHA:904, occasional)
- KIF21A: Congenital fibrosis of extraocular muscles (ORPHA:45358, occasional)
- JAM3: porencephaly-microcephaly-bilateral congenital cataract syndrome (OMIM:613730, 6/6)
- AKT1: Proteus syndrome (ORPHA:744, occasional)
- PEX12: Infantile Refsum disease (ORPHA:772, occasional); Neonatal adrenoleukodystrophy (ORPHA:44, frequent); Zellweger syndrome (ORPHA:912, frequent)
- USH2A: Usher syndrome type 2 (ORPHA:231178, frequent)
- TXNDC15: Meckel syndrome (ORPHA:564, frequent)
- PEX16: Infantile Refsum disease (ORPHA:772, occasional); peroxisome biogenesis disorder 8B (OMIM:614877, 3/4); peroxisome biogenesis disorder 8A (Zellweger) (OMIM:614876); 2 more
- IL12A: Behçet disease (ORPHA:117, occasional)
- ZEB2: Mowat-Wilson syndrome (OMIM:235730); Mowat-Wilson syndrome due to a ZEB2 point mutation (ORPHA:261552, occasional); Mowat-Wilson syndrome due to monosomy 2q22 (ORPHA:261537, occasional)
- FAAP100: Fanconi anemia (ORPHA:84, occasional)
- LETM1: neurodegeneration, childhood-onset, with multisystem involvement due to mitochondrial dysfunction (OMIM:620089, 5/11)
- RD3: Leber congenital amaurosis (ORPHA:65, frequent)
- IFT140: short-rib thoracic dysplasia 9 with or without polydactyly (OMIM:266920, 1/2); Leber congenital amaurosis (ORPHA:65, frequent)
- WDPCP: Bardet-Biedl syndrome (ORPHA:110, occasional)
- NRCAM: neurodevelopmental disorder with neuromuscular and skeletal abnormalities (OMIM:619833, 2/8)
- B3GLCT: Peters plus syndrome (OMIM:261540); Peters plus syndrome (ORPHA:709, frequent)
- MORC2: Autosomal dominant Charcot-Marie-Tooth disease type 2Z (ORPHA:466768, very rare)
- UBE4B: 1p36 deletion syndrome (ORPHA:1606, occasional)
- MKKS: Bardet-Biedl syndrome (ORPHA:110, occasional)
- TCOF1 (treacle ribosome biogenesis factor 1): Treacher-Collins syndrome (ORPHA:861, occasional)
- XYLT2 (xylosyltransferase 2): Spondylo-ocular syndrome (ORPHA:85194, frequent); spondylo-ocular syndrome (OMIM:605822, 2/2)
- TRIM44: aniridia 3 (OMIM:617142, 6/8); Isolated aniridia (ORPHA:250923, frequent)
- KCNAB2 (potassium voltage-gated channel subfamily A regulatory beta subunit 2): 1p36 deletion syndrome (ORPHA:1606, occasional)
- BRIP1: Fanconi anemia (ORPHA:84, occasional)
- NPM1 (nucleophosmin 1): Dyskeratosis congenita (ORPHA:1775, occasional)
- MKS1: Bardet-Biedl syndrome (ORPHA:110, occasional); Meckel syndrome (ORPHA:564, frequent)
- PMM2: PMM2-CDG (ORPHA:79318, occasional)
- RTN2: hereditary spastic paraplegia 12 (OMIM:604805, 1/3)
- FANCL (FA complementation group L): Fanconi anemia (ORPHA:84, occasional)
- BTNL2: Sarcoidosis (ORPHA:797, occasional)
- B3GALNT2: Muscle-eye-brain disease (ORPHA:588, frequent); muscular dystrophy-dystroglycanopathy (congenital with brain and eye anomalies), type a, 11 (OMIM:615181, 1/7); Walker-Warburg syndrome (ORPHA:899, occasional)
- IMPDH1: Leber congenital amaurosis (ORPHA:65, frequent)
- JKAMP (JNK1/MAPK8 associated membrane protein): neurodevelopmental disorder with seizures and impaired intellectual and language development (OMIM:621533, 1/1)
- FLI1 (Fli-1 proto-oncogene, ETS transcription factor): Jacobsen syndrome (ORPHA:2308, occasional)
- POLR3A: Wiedemann-Rautenstrauch syndrome (OMIM:264090, 1/3); Wiedemann-Rautenstrauch syndrome (ORPHA:3455, frequent)
- DMPK: myotonic dystrophy type 1 (OMIM:160900); Congenital-onset Steinert myotonic dystrophy (ORPHA:589821, occasional)
- IFNGR1: Behçet disease (ORPHA:117, occasional)
- VCAN: Wagner disease (OMIM:143200)
- ELP4: aniridia 2 (OMIM:617141, 2/5)
- LIMK1: Williams syndrome (ORPHA:904, occasional)
- PNPT1: combined oxidative phosphorylation defect type 13 (OMIM:614932)
- CLPB: 3-methylglutaconic aciduria, type VIIB (OMIM:616271, 7/15); 3-methylglutaconic aciduria-neonatal cataract-neurologic involvement-congenital neutropenia syndrome (ORPHA:445038, very frequent); neutropenia, severe congenital, 9, autosomal dominant (OMIM:619813, 2/10)
- XRCC2 (X-ray repair cross complementing 2): Fanconi anemia (ORPHA:84, occasional)
- CYP7B1 (cytochrome P450 family 7 subfamily B member 1): Autosomal recessive spastic paraplegia type 5A (ORPHA:100986, very rare); hereditary spastic paraplegia 5A (OMIM:270800, occasional)
- ERCC1: COFS syndrome (ORPHA:1466, very frequent)
- ZNF408 (zinc finger protein 408): exudative vitreoretinopathy 6 (OMIM:616468, 1/6); Familial exudative vitreoretinopathy (ORPHA:891, occasional)
- RBPJ: Adams-Oliver syndrome (ORPHA:974, frequent)
- USB1: Dyskeratosis congenita (ORPHA:1775, occasional)
- HLA-B: Behçet disease (ORPHA:117, occasional)
- USH1G: Usher syndrome type 1 (ORPHA:231169, frequent)
- TDRD7: cataract 36 (OMIM:613887)
- MIPEP: lethal left ventricular non-compaction-seizures-hypotonia-cataract-developmental delay syndrome (OMIM:617228, 1/3)
- TERT: Dyskeratosis congenita (ORPHA:1775, occasional)
- SOX2: anophthalmia/microphthalmia-esophageal atresia syndrome (OMIM:206900, 1/9)
- ATP6V1A (ATPase H+ transporting V1 subunit A): autosomal recessive cutis laxa type 2D (OMIM:617403, 1/3)
- YAP1: coloboma, ocular, with or without hearing impairment, cleft lip/palate, and/or impaired intellectual development (OMIM:120433, 4/10); Uveal coloboma-cleft lip and palate-intellectual disability (ORPHA:1473, occasional)
- LIPN: Lamellar ichthyosis (ORPHA:313, very rare)
- FANCI: Fanconi anemia (ORPHA:84, occasional)
- WRN: Werner syndrome (OMIM:277700, 2/2); Werner syndrome (ORPHA:902, very frequent)
- FANCC: Fanconi anemia (ORPHA:84, occasional)
- NR2E3: enhanced S-cone syndrome (OMIM:268100)
- TYMS: Dyskeratosis congenita (ORPHA:1775, occasional)
- DNAJC30: Williams syndrome (ORPHA:904, occasional)
- FANCF: Fanconi anemia (ORPHA:84, occasional)
- CRB1: Leber congenital amaurosis 8 (OMIM:613835); Leber congenital amaurosis (ORPHA:65, frequent)
- PEX2: Infantile Refsum disease (ORPHA:772, occasional); peroxisome biogenesis disorder 5A (Zellweger) (OMIM:614866, 1/4); Neonatal adrenoleukodystrophy (ORPHA:44, frequent); 1 more
- COL2A1 (collagen type II alpha 1 chain): Stickler syndrome type 1 (ORPHA:90653, very frequent); Spondyloperipheral dysplasia-short ulna syndrome (ORPHA:1856, occasional); Kniest dysplasia (ORPHA:485, occasional); 4 more
- RFWD3: Fanconi anemia (ORPHA:84, occasional)
- PAK2: Knobloch syndrome (ORPHA:1571, occasional)
- DAG1: Muscle-eye-brain disease with bilateral multicystic leucodystrophy (ORPHA:370997, occasional); Walker-Warburg syndrome (ORPHA:899, occasional); muscular dystrophy-dystroglycanopathy (congenital with brain and eye anomalies), type A9 (OMIM:616538, 1/2)
- PEX19 (peroxisomal biogenesis factor 19): Infantile Refsum disease (ORPHA:772, occasional); Neonatal adrenoleukodystrophy (ORPHA:44, frequent); Zellweger syndrome (ORPHA:912, frequent)
- AMMECR1: midface hypoplasia, hearing impairment, elliptocytosis, and nephrocalcinosis (OMIM:300990, very rare)
- RBM8A: thrombocytopenia-absent radius syndrome (OMIM:274000, 1/1)
- RRM2B: Autosomal dominant progressive external ophthalmoplegia (ORPHA:254892, occasional); Rod-Cone Dystrophy, Sensorineural Deafness, and Fanconi-Type Renal Dysfunction (OMIM:268315, 1/6)
- PALB2: Fanconi anemia (ORPHA:84, occasional)
- BBIP1: Bardet-Biedl syndrome (ORPHA:110, occasional); Bardet-Biedl syndrome 18 (OMIM:615995, 1/1)
- DNA2: Rothmund-Thomson syndrome type 4 (OMIM:620819, 6/6)
- CRYAA: cataract 9 multiple types (OMIM:604219); Cataract-microcornea syndrome (ORPHA:1377, very frequent)
- IFT54: Senior-Loken syndrome (ORPHA:3156, occasional)
- PEX5 (peroxisomal biogenesis factor 5): peroxisome biogenesis disorder 2A (Zellweger) (OMIM:214110); Infantile Refsum disease (ORPHA:772, occasional); Neonatal adrenoleukodystrophy (ORPHA:44, frequent); 1 more
- ACD: Dyskeratosis congenita (ORPHA:1775, occasional)
- POMGNT1: Muscle-eye-brain disease (ORPHA:588, frequent); Walker-Warburg syndrome (ORPHA:899, occasional); Congenital muscular dystrophy with cerebellar involvement (ORPHA:370959, occasional); 1 more
- IKBKG: Incontinentia pigmenti (ORPHA:464, occasional); incontinentia pigmenti (OMIM:308300, 1/11)
- KLRC4: Behçet disease (ORPHA:117, occasional)
- CTDP1 (CTD phosphatase 1): Congenital cataracts-facial dysmorphism-neuropathy syndrome (ORPHA:48431, very frequent)
- IL23R: Behçet disease (ORPHA:117, occasional)
- FIG4: Yunis-Varon syndrome (OMIM:216340); Yunis-Varon syndrome (ORPHA:3472, frequent)
- ERCC6: Cockayne syndrome type 3 (ORPHA:90324, occasional); Cockayne syndrome type 1 (ORPHA:90321, frequent); cerebrooculofacioskeletal syndrome 1 (OMIM:214150, 2/3); 1 more
- ALX1: Frontonasal dysplasia-severe microphthalmia-severe facial clefting syndrome (ORPHA:306542, frequent)
- FGF5: trichomegaly (OMIM:190330)
- ADAMTS17: Weill-Marchesani syndrome (ORPHA:3449, occasional)
- DHX38: retinitis pigmentosa 84 (OMIM:618220, very rare)
- ZNF335: microcephalic primordial dwarfism due to ZNF335 deficiency (OMIM:615095)
- LRP5: osteoporosis-pseudoglioma syndrome (OMIM:259770, 2/9); Familial exudative vitreoretinopathy (ORPHA:891, occasional); Retinopathy of prematurity (ORPHA:90050, occasional)
- ERCC2: cerebrooculofacioskeletal syndrome 2 (OMIM:610756, 1/1); trichothiodystrophy 1, photosensitive (OMIM:601675); Xeroderma pigmentosum (ORPHA:910, frequent); 2 more
- ATP5PO: Isolated ATP synthase deficiency (ORPHA:254913, occasional)
- TUBB4B: Leber congenital amaurosis (ORPHA:65, frequent)
- TMEM270 (transmembrane protein 270): Williams syndrome (ORPHA:904, occasional)
- POLR1B (RNA polymerase I subunit B): Treacher-Collins syndrome (ORPHA:861, occasional)
- GJA8: chromosome 1q21.1 deletion syndrome (OMIM:612474, 3/21); Cataract-microcornea syndrome (ORPHA:1377, very frequent)
- MAN2B1: Alpha-mannosidosis, infantile form (ORPHA:309282, frequent); Alpha-mannosidosis, adult form (ORPHA:309288, occasional)
- RSPO2: Tetraamelia-multiple malformations syndrome (ORPHA:3301, frequent)
- SIN3A: chromosome 15q24 deletion syndrome (OMIM:613406, 1/11)
- SPRTN: progeroid features-hepatocellular carcinoma predisposition syndrome (OMIM:616200, 1/3)
- PEX3: peroxisome biogenesis disorder 10B (OMIM:617370, 1/1); Infantile Refsum disease (ORPHA:772, occasional); Neonatal adrenoleukodystrophy (ORPHA:44, frequent); 2 more
- ANO1: intestinal dysmotility syndrome (OMIM:620045, 1/2)
- SPEN: 1p36 deletion syndrome (ORPHA:1606, occasional)
- LONP1 (lon peptidase 1, mitochondrial): CODAS syndrome (OMIM:600373, 11/11); CODAS syndrome (ORPHA:1458, very frequent)
- COL7A1: recessive dystrophic epidermolysis bullosa (OMIM:226600)
- BUD13: achalasia-progeroid syndrome (OMIM:621123, 3/5)
- DGUOK: Adult-onset multiple mitochondrial DNA deletion syndrome due to DGUOK deficiency (ORPHA:329314, occasional)
- FBXO22: Tayoun-Maawali syndrome (OMIM:621184, 2/13)
- NHP2: Dyskeratosis congenita (ORPHA:1775, occasional)
- FOXE3: congenital primary aphakia (OMIM:610256, 10/10)
- SLC2A1: Hereditary cryohydrocytosis with reduced stomatin (ORPHA:168577, frequent); Stomatin-Deficient Cryohydrocytosis with Mental Retardation, Seizures, Cataracts, and Massive Hepatosplenomegaly (OMIM:608885)
- MYO7A (myosin VIIA): Usher syndrome type 2 (ORPHA:231178, frequent); Usher syndrome type 1 (ORPHA:231169, frequent)
- BUB1B: Mosaic variegated aneuploidy syndrome (ORPHA:1052, very frequent); mosaic variegated aneuploidy syndrome 1 (OMIM:257300)
- SMARCB1: Full schwannomatosis (ORPHA:93921, occasional)
- TULP1: Leber congenital amaurosis (ORPHA:65, frequent)
- UBA5: spinocerebellar ataxia, autosomal recessive 24 (OMIM:617133, 2/2)
- SALL1: Townes-Brocks syndrome (ORPHA:857, occasional)
- PRIM1: primordial dwarfism-immunodeficiency-lipodystrophy syndrome (OMIM:620005, 1/5)
- INVS: Senior-Loken syndrome (ORPHA:3156, occasional)
- BUD23: Williams syndrome (ORPHA:904, occasional)
- PEX10: Infantile Refsum disease (ORPHA:772, occasional); Neonatal adrenoleukodystrophy (ORPHA:44, frequent); Zellweger syndrome (ORPHA:912, frequent)
- POLG: Autosomal dominant progressive external ophthalmoplegia (ORPHA:254892, occasional); progressive external ophthalmoplegia with mitochondrial DNA deletions, autosomal dominant 1 (OMIM:157640); sensory ataxic neuropathy, dysarthria, and ophthalmoparesis (OMIM:607459, occasional); 1 more
- MAX: polydactyly-macrocephaly syndrome (OMIM:620712, 1/2)
- BBS4: Bardet-Biedl syndrome (ORPHA:110, occasional)
- RRAGC: Long-Olsen-Distelmaier syndrome (OMIM:620609, 2/4)
- USH1C: Usher syndrome type 1 (ORPHA:231169, frequent)
- MAB21L2: colobomatous microphthalmia-rhizomelic dysplasia syndrome (OMIM:615877)
- COG4: microcephalic osteodysplastic dysplasia, Saul-Wilson type (OMIM:618150, 11/13); Microcephalic osteodysplastic dysplasia, Saul-Wilson type (ORPHA:85172, very frequent)
- COL9A1: Autosomal recessive Stickler syndrome (ORPHA:250984, frequent); Stickler syndrome, type 4 (OMIM:614134, 3/3)
- FBN1: Isolated ectopia lentis (ORPHA:1885, occasional); stiff skin syndrome (OMIM:184900, 2/8); Weill-Marchesani syndrome 2, dominant (OMIM:608328); 2 more
- HTRA2: 3-methylglutaconic aciduria type 8 (OMIM:617248, 1/5)
- DYNC2H1: Short rib-polydactyly syndrome, Verma-Naumoff type (ORPHA:93271, occasional)
- HSPG2: 1p36 deletion syndrome (ORPHA:1606, occasional); Schwartz-Jampel syndrome type 1 (OMIM:255800); Silverman-Handmaker type dyssegmental dysplasia (OMIM:224410, 1/2); 1 more
- B4GALNT1: Autosomal recessive spastic paraplegia type 26 (ORPHA:101006, occasional)
- GJA1: Oculodentodigital dysplasia (ORPHA:2710, frequent); Erythrokeratodermia variabilis (ORPHA:317, frequent); oculodentodigital dysplasia (OMIM:164200); 1 more
- UFD1: 22q11.2 deletion syndrome (ORPHA:567, occasional)
- MMP23B: 1p36 deletion syndrome (ORPHA:1606, occasional)
- PAX2: renal coloboma syndrome (OMIM:120330, occasional)
- RPE65: Leber congenital amaurosis (ORPHA:65, frequent)
- RPGRIP1L: Meckel syndrome (ORPHA:564, frequent)
- DYRK1A: DYRK1A-related intellectual disability syndrome due to 21q22.13q22.2 microdeletion (ORPHA:268261, occasional)
- RALGAPA1: neurodevelopmental disorder with hypotonia, neonatal respiratory insufficiency, and thermodysregulation (OMIM:618797, 1/4)
- NOTCH1: Adams-Oliver syndrome (ORPHA:974, frequent)
- BUB3: Mosaic variegated aneuploidy syndrome (ORPHA:1052, very frequent)
- TBCK: hypotonia, infantile, with psychomotor retardation and characteristic facies 3 (OMIM:616900, 1/5)
- RAD51C: Fanconi anemia (ORPHA:84, occasional)
- TMTC3 (transmembrane O-mannosyltransferase targeting cadherins 3): lissencephaly 8 (OMIM:617255, 2/8)
- ATAD3A: Ocular anomalies-axonal neuropathy-developmental delay syndrome (ORPHA:496790, occasional)
- RP9: retinitis pigmentosa 9 (OMIM:180104, occasional)
- GJB4: Erythrokeratodermia variabilis (ORPHA:317, frequent)
- COL18A1: Knobloch syndrome (ORPHA:1571, occasional)
- MYMK: Carey-Fineman-Ziter syndrome 1 (OMIM:254940, 1/1)
- COL9A3 (collagen type IX alpha 3 chain): Autosomal recessive Stickler syndrome (ORPHA:250984, frequent)
- PRPH2: Leber congenital amaurosis (ORPHA:65, frequent)
- ARL2: microcornea, rod-cone dystrophy, cataract, and posterior staphyloma 1 (OMIM:619082, 4/4)
- GLA: Fabry disease (ORPHA:324, frequent)
- TCTN3 (tectonic family member 3): Meckel syndrome (ORPHA:564, frequent)
- BCOR: Oculofaciocardiodental syndrome (ORPHA:2712, very frequent); Microphthalmia, Lenz type (ORPHA:568, occasional)
- JAG1: Alagille syndrome due to a JAG1 point mutation (OMIM:118450)
- B9D2: Meckel syndrome (ORPHA:564, frequent)
- SEL1L: progressive ataxia absent speech neurodevelopmental disorder with poor growth and dysmorphic facies (OMIM:621067, 1/2)
- FANCD2: Fanconi anemia (ORPHA:84, occasional)
- CASZ1: 1p36 deletion syndrome (ORPHA:1606, occasional)
- LZTR1: Full schwannomatosis (ORPHA:93921, occasional)
- BCAP31 (B cell receptor associated protein 31): CADDS (ORPHA:369942, occasional)
- SPRED1: Legius syndrome (ORPHA:137605, very rare)
- FANCG: Fanconi anemia (ORPHA:84, occasional)
- HNRNPDL: autosomal dominant limb-girdle muscular dystrophy type 1G (OMIM:609115)
- CRX (cone-rod homeobox): Leber congenital amaurosis 7 (OMIM:613829); Leber congenital amaurosis (ORPHA:65, frequent)
- FOXC2: Lymphedema-distichiasis syndrome (ORPHA:33001, frequent)
- GALK1: galactokinase deficiency (OMIM:230200); Galactokinase deficiency (ORPHA:79237, frequent)
- NEK9: Nevus comedonicus syndrome (ORPHA:64754, occasional)
- FLVCR1: Posterior column ataxia-retinitis pigmentosa syndrome (ORPHA:88628, occasional); posterior column ataxia-retinitis pigmentosa syndrome (OMIM:609033, 2/14)
- CD247: Oligoarticular juvenile idiopathic arthritis (ORPHA:85410, very rare)
- PQBP1: Renpenning syndrome (OMIM:309500)
- VSX2: microphthalmia, isolated, with coloboma 3 (OMIM:610092)
- EPCAM: Congenital tufting enteropathy (ORPHA:92050, occasional)
- TBC1D20: Micro syndrome (ORPHA:2510, very frequent)
- DYNC2I2: Short rib-polydactyly syndrome, Verma-Naumoff type (ORPHA:93271, occasional)
- FIBP: Tall stature-intellectual disability-renal anomalies syndrome (ORPHA:500095, occasional)
- LOXL3: myopia 28, autosomal recessive (OMIM:619781, 1/1); Autosomal recessive Stickler syndrome (ORPHA:250984, frequent)
- TMEM67: Meckel syndrome (ORPHA:564, frequent)
- PLOD3: bone fragility with contractures, arterial rupture, and deafness (OMIM:612394, 1/1)
- SLC16A12: juvenile cataract-microcornea-renal glucosuria syndrome (OMIM:612018, 11/14)
- RAD51: Fanconi anemia (ORPHA:84, occasional)
- NDP: Norrie disease (OMIM:310600); Familial exudative vitreoretinopathy (ORPHA:891, occasional); Norrie disease (ORPHA:649, very frequent); 3 more
- GFER: congenital cataract-progressive muscular hypotonia-hearing loss-developmental delay syndrome (OMIM:613076)
- HLA-A: Birdshot chorioretinopathy (ORPHA:179, frequent)
- BBS2: Bardet-Biedl syndrome (ORPHA:110, occasional)
- ARL6: Bardet-Biedl syndrome 1 (OMIM:209900, 2/13); Bardet-Biedl syndrome (ORPHA:110, occasional)
- AGA: aspartylglucosaminuria (OMIM:208400)
- SULT2B1: Lamellar ichthyosis (ORPHA:313, very rare)
- ARHGAP31: Adams-Oliver syndrome (ORPHA:974, frequent)
- TFAP2A: branchiooculofacial syndrome (OMIM:113620); Branchio-oculo-facial syndrome (ORPHA:1297, occasional)
- TCTN1: Meckel syndrome (ORPHA:564, frequent)
- DYNC2I1: Short rib-polydactyly syndrome, Verma-Naumoff type (ORPHA:93271, occasional)
- SCAPER: Bardet-Biedl syndrome (ORPHA:110, occasional)
- TSPAN12: Familial exudative vitreoretinopathy (ORPHA:891, occasional)
- COPB1: Baralle-Macken syndrome (OMIM:619255, 6/6)
- LPAR6: Woolly hair (ORPHA:170, occasional)
- LUZP1 (leucine zipper protein 1): 1p36 deletion syndrome (ORPHA:1606, occasional)
- LAS1L: Wilson-Turner syndrome (ORPHA:3459)
- VLDLR: Dysequilibrium syndrome (ORPHA:1766, occasional); cerebellar ataxia, impaired intellectual development, and dysequilibrium syndrome 1 (OMIM:224050)
- FANCE: Fanconi anemia (ORPHA:84, occasional)
- SMCHD1 (structural maintenance of chromosomes flexible hinge domain containing 1): arhinia, choanal atresia, and microphthalmia (OMIM:603457, 9/40); Hyposmia-nasal and ocular hypoplasia-hypogonadotropic hypogonadism syndrome (ORPHA:2250, very frequent)
- FAM111B (FAM111 trypsin like peptidase B): hereditary sclerosing poikiloderma with tendon and pulmonary involvement (OMIM:615704, 1/8)
- ERCC3: xeroderma pigmentosum group B (OMIM:610651); Xeroderma pigmentosum (ORPHA:910, frequent)
- FBXL4: mitochondrial DNA depletion syndrome 13 (OMIM:615471, 2/6)
- ITPA: developmental and epileptic encephalopathy, 35 (OMIM:616647, 3/7)
- RNF13: developmental and epileptic encephalopathy, 73 (OMIM:618379, 1/3); RNF13-related severe early-onset epileptic encephalopathy (ORPHA:544503, occasional)
- TGM1: Lamellar ichthyosis (ORPHA:313, very rare)
- INTS1: neurodevelopmental disorder with cataracts, poor growth, and dysmorphic facies (OMIM:618571, 8/8)
- PRDM16: 1p36 deletion syndrome (ORPHA:1606, occasional)
- ESPN: Usher syndrome type 1 (ORPHA:231169, frequent)
- KANSL1: Koolen-de Vries syndrome (OMIM:610443, 1/22)
- MT-ATP8: Isolated ATP synthase deficiency (ORPHA:254913, occasional)
- PRKCZ (protein kinase C zeta): 1p36 deletion syndrome (ORPHA:1606, occasional)
- UBE2T: Fanconi anemia (ORPHA:84, occasional)
- ATP5F1A: Isolated ATP synthase deficiency (ORPHA:254913, occasional)
- NSD1: Sotos syndrome (ORPHA:821, very rare)
- GSN: AGel amyloidosis (ORPHA:85448, frequent); Finnish type amyloidosis (OMIM:105120, 2/7)
- RAB3GAP1: Martsolf Syndrome 2 (OMIM:619420, 1/1); Cataract-intellectual disability-hypogonadism syndrome (ORPHA:1387, very frequent); Micro syndrome (ORPHA:2510, very frequent)
- SNAPIN: neurodevelopmental disorder with structural brain abnormalities and craniofacial abnormalities (OMIM:621393, 1/1)
- PTH1R: Blomstrand lethal chondrodysplasia (ORPHA:50945, very frequent)
- NPHP1: Bardet-Biedl syndrome (ORPHA:110, occasional); Senior-Loken syndrome (ORPHA:3156, occasional)
- CAV1: partial lipodystrophy, congenital cataracts, and neurodegeneration syndrome (OMIM:606721, 1/2)
- TMEM237: Meckel syndrome (ORPHA:564, frequent)
- PTBP1: STAD syndrome (OMIM:621495, 1/25)
- OCRL: Oculocerebrorenal syndrome of Lowe (ORPHA:534, very frequent)
- TLR4: Behçet disease (ORPHA:117, occasional)
- AIPL1: Leber congenital amaurosis (ORPHA:65, frequent)
- LAMB1: cobblestone lissencephaly without muscular or ocular involvement (OMIM:615191, occasional)
- TRPM3: cataract 50 with or without glaucoma (OMIM:620253, 24/29)
- SEC24C: 22q11.2 deletion syndrome (ORPHA:567, occasional)
- SDR9C7: Lamellar ichthyosis (ORPHA:313, very rare)
- SPOUT1: neurodevelopmental disorder with poor growth, seizures, and brain abnormalities (OMIM:621154, 4/9)
- NDUFB11: linear skin defects with multiple congenital anomalies 1 (OMIM:309801, 1/11)
- PEX6: Infantile Refsum disease (ORPHA:772, occasional); Neonatal adrenoleukodystrophy (ORPHA:44, frequent); Zellweger syndrome (ORPHA:912, frequent)
- LIG3: mitochondrial DNA depletion syndrome 20 (mngie type) (OMIM:619780, 1/7)
- TBX4: Tetraamelia-multiple malformations syndrome (ORPHA:3301, frequent)
- RP2: retinitis pigmentosa 2 (OMIM:312600)
- EBP: MEND syndrome (OMIM:300960); MEND syndrome (ORPHA:401973, frequent); X-linked dominant chondrodysplasia punctata (ORPHA:35173, frequent); 1 more
- CENPF: Stromme syndrome (OMIM:243605)
- FGF3: Otodental syndrome (ORPHA:2791, occasional)
- CEP290 (centrosomal protein 290): Bardet-Biedl syndrome (ORPHA:110, occasional); Meckel syndrome (ORPHA:564, frequent); Senior-Loken syndrome (ORPHA:3156, occasional); 1 more
- CHRDL1: isolated congenital megalocornea (OMIM:309300)
- SRD5A3: Kahrizi syndrome (OMIM:612713, 3/3); SRD5A3-CDG (ORPHA:324737, frequent); SRD5A3-congenital disorder of glycosylation (OMIM:612379, 2/7)
- ALOXE3: Lamellar ichthyosis (ORPHA:313, very rare)
- POMGNT2 (protein O-linked mannose N-acetylglucosaminyltransferase 2 (beta 1,4-)): Walker-Warburg syndrome (ORPHA:899, occasional)
- ATOH7 (atonal bHLH transcription factor 7): persistent hyperplastic primary vitreous, autosomal recessive (OMIM:221900); Persistent hyperplastic primary vitreous (ORPHA:91495, very frequent)
- IL12A-AS1: Behçet disease (ORPHA:117, occasional)
- MVK: Mevalonic aciduria (ORPHA:29, frequent); mevalonic aciduria (OMIM:610377, 3/3)
- PRR12: neuroocular syndrome 1 (OMIM:619539, 1/5)
- AP1S1 (adaptor related protein complex 1 subunit sigma 1): MEDNIK syndrome (OMIM:609313, 2/6)
- GUCY2D: Leber congenital amaurosis 1 (OMIM:204000); Leber congenital amaurosis (ORPHA:65, frequent)
- PITX3: cataract 11 multiple types (OMIM:610623)
- TSHZ3: 19q13.11 microdeletion syndrome (ORPHA:217346, occasional)
- CA8: Dysequilibrium syndrome (ORPHA:1766, occasional)
- DSG4 (desmoglein 4): Monilethrix (ORPHA:573, occasional)
- WDR81: Dysequilibrium syndrome (ORPHA:1766, occasional)
- CEP19: Bardet-Biedl syndrome (ORPHA:110, occasional)
- FLNB: spondylocarpotarsal synostosis syndrome (OMIM:272460)
- MAPKAPK5: neurocardiofaciodigital syndrome (OMIM:619869, 1/3)
- TUBG1 (tubulin gamma 1): complex cortical dysplasia with other brain malformations 4 (OMIM:615412, 1/3)
- EPG5: Vici syndrome (OMIM:242840, 22/27); Vici syndrome (ORPHA:1493, frequent)
- NIPAL4: Lamellar ichthyosis (ORPHA:313, very rare)
- SIX6: anophthalmia/microphthalmia-esophageal atresia syndrome (OMIM:206900, 1/9); colobomatous optic disc-macular atrophy-chorioretinopathy syndrome (OMIM:212550)
- NR4A2: Developmental delay-language impairment-dopa responsive dystonia-parkinsonism syndrome due to 2q24 microdeletion (ORPHA:1617, frequent)
- PCYT1A: Leber congenital amaurosis (ORPHA:65, frequent)
- BAZ1B: Williams syndrome (ORPHA:904, occasional)
- IFT27 (intraflagellar transport 27): Bardet-Biedl syndrome (ORPHA:110, occasional)
- CDH11: Elsahy-Waters syndrome (OMIM:211380, 1/2)
- CFAP418: Bardet-Biedl syndrome (ORPHA:110, occasional); cone-rod dystrophy 16 (OMIM:614500)
- GALT: classic galactosemia (OMIM:230400, 1/2); Classic galactosemia (ORPHA:79239, frequent)
- RFC2: Williams syndrome (ORPHA:904, occasional)
- WFS1: Wolfram syndrome 1 (OMIM:222300, 5/10)
- LCA5: Leber congenital amaurosis (ORPHA:65, frequent)
- AIRE: autoimmune polyendocrine syndrome type 1 (OMIM:240300, 8/28); Autoimmune polyendocrinopathy type 1 (ORPHA:3453, frequent)
- BBS1: Bardet-Biedl syndrome 1 (OMIM:209900, 2/13); Bardet-Biedl syndrome (ORPHA:110, occasional)
- LMBRD2: developmental delay with variable neurologic and brain abnormalities (OMIM:619694, 1/10)
- PTCH1: Gorlin syndrome (ORPHA:377, occasional); basal cell nevus syndrome 1 (OMIM:109400); Monosomy 9q22.3 syndrome (ORPHA:77301, very frequent)
- LMNA: Mandibuloacral dysplasia with type A lipodystrophy (ORPHA:90153, occasional)
- RTEL1: Dyskeratosis congenita (ORPHA:1775, occasional)
- NIPBL (NIPBL cohesin loading factor): Cornelia de Lange syndrome (ORPHA:199, occasional)
- ALG2: ALG2-CDG (ORPHA:79326, frequent); congenital disorder of glycosylation, type Ii (OMIM:607906)
- ZNF526: Dentici-Novelli neurodevelopmental syndrome (OMIM:619877, 5/5)
- RAP1B: thrombocytopenia 11 with multiple congenital anomalies and dysmorphic facies (OMIM:620654, 1/5)
